mesaxon
Macaca mulatta, Gene Ontology annotations

Portion of the ensheathing process (either myelin or non-myelin) where the enveloping lips of the ensheathing cell come together so that their apposed plasma membranes run parallel to each other, separated by a cleft 12 nm wide.

Identifier: GO:0097453
Parent terms: is a ensheathing process
Aspect: cellular component
Evidence codes: IEA electronic annotation

Genes annotated directly (1):
- CLDN19 (claudin 19): located in, IEA
